# regulation of mitotic cytokinesis (GO:1902412)

Organism: Homo sapiens
Source: miEAA, GO Annotations indirect mature

microRNAs (11):
hsa-miR-3648, hsa-miR-3714, hsa-miR-548an, hsa-miR-564, hsa-miR-335-5p, hsa-miR-6499-5p, hsa-miR-4712-5p, hsa-miR-6832-5p, hsa-miR-936, hsa-miR-548m, hsa-miR-770-5p
